Compounds and their targets, Probes & Drugs
Organism: Homo sapiens

ALCONIL: AKR1A1 (biochemical pActivity 7.57); AKR1B1 (biochemical pActivity 6.52)
PD180071: AKR1B1 (biochemical pActivity 4.06)
PD241460: AKR1B1 (biochemical pActivity 4.07)
Menadione bisulfite: AKR1B1 (biochemical pActivity 4.09)
PD232800: AKR1B1 (biochemical pActivity 4.14); TAAR1 (cellular pActivity 6.37)
Acid C6: AKR1B1 (biochemical pActivity 4.17); SLC22A6 (cellular pActivity 4.42); SLC22A20 (cellular pActivity 5.04)
Nordalbergin: AKR1B1 (biochemical pActivity 4.18); MCL1 (biochemical pActivity 5.84)
N-Benzolsulfonyl-anthranilsaeure: AKR1B1 (biochemical pActivity 4.19); MCL1 (biochemical pActivity 4.32)
FLAVIOLIN: AKR1B1 (biochemical pActivity 4.36)
GANODERIC ACID C2: AKR1B1 (biochemical pActivity 4.36); TNF (biochemical pActivity 8.08)
Sepranolone: AKR1B1 (biochemical pActivity 4.41); AKR1B10 (biochemical pActivity 6.3); G6PD (cellular pActivity 5.37)
DRUPANIN: AKR1B1 (biochemical pActivity 4.42); AKR1B10 (biochemical pActivity 4.31); AKR1C3 (biochemical pActivity 4.81; cellular pActivity 4.82)
Phyomone: AKR1B1 (biochemical pActivity 4.5)
PD242657: AKR1B1 (biochemical pActivity 4.5)
PD246167: AKR1B1 (biochemical pActivity 4.51)
Hymenoxin: AKR1B1 (biochemical pActivity 4.53)
PHENETHYL CINNAMATE: AKR1B1 (biochemical pActivity 4.64); AKR1B10 (biochemical pActivity 4.75)
Neochlorogenic acid: AKR1B1 (biochemical pActivity 4.66); PTPN1 (biochemical pActivity 4.5)
PD217410: AKR1B1 (biochemical pActivity 4.69)
ACEDIASULFONE: AKR1B1 (biochemical pActivity 4.7)
Isorhamnetin 3-O-rhamnoside: AKR1B1 (biochemical pActivity 4.72)
PD210967: AKR1B1 (biochemical pActivity 4.73)
Quercetin 3-O-neohesperidoside: AKR1B1 (biochemical pActivity 4.75)
Tetramethylene glutaric acid: AKR1B1 (biochemical pActivity 4.77)
PD179877: AKR1B1 (biochemical pActivity 4.8)
PD180367: AKR1B1 (biochemical pActivity 4.8)
TRIPTOCALLINE A: AKR1B1 (biochemical pActivity 4.85)
PD182929: AKR1B1 (biochemical pActivity 4.88)
Lucifer Yellow CH: AKR1B1 (biochemical pActivity 4.89)
PD099522: AKR1B1 (biochemical pActivity 4.89); AKR1B10 (biochemical pActivity 6.36); GPBAR1 (cellular pActivity 6.54)
NARCISSIN: AKR1B1 (biochemical pActivity 4.92)
BQCA: AKR1B1 (biochemical pActivity 4.92); CHRM1 (biochemical pActivity 6.09; cellular pActivity 6.08)
PALBINONE: AKR1B1 (biochemical pActivity 4.94)
PD180354: AKR1B1 (biochemical pActivity 4.96)
PD183121: AKR1B1 (biochemical pActivity 4.96)
PD242025: AKR1B1 (biochemical pActivity 4.96); LMNA (biochemical pActivity 4.95)
PD241143: AKR1B1 (biochemical pActivity 5.0)
Spiro(5-methoxyindan)-2,5'-hydantoin: AKR1B1 (biochemical pActivity 5.0)
PD180864: AKR1B1 (biochemical pActivity 5.01)
PD183940: AKR1B1 (biochemical pActivity 5.04)
